GO0000096 sulfur amino acid metabolic process
Homo sapiens, miEAA, miRWalk GO mature

microRNAs (34):
hsa-let-7b-5p, hsa-let-7d-5p, hsa-miR-1-3p, hsa-miR-106b-3p, hsa-miR-106b-5p, hsa-miR-10a-5p, hsa-miR-124-3p, hsa-miR-125a-5p, hsa-miR-149-5p, hsa-miR-155-5p, hsa-miR-15a-5p, hsa-miR-17-5p, hsa-miR-186-5p, hsa-miR-192-5p, hsa-miR-193b-3p, hsa-miR-196b-5p, hsa-miR-21-5p, hsa-miR-215-5p, hsa-miR-222-3p, hsa-miR-24-3p, hsa-miR-26b-5p, hsa-miR-30a-5p, hsa-miR-324-3p, hsa-miR-324-5p, hsa-miR-326,
hsa-miR-335-5p, hsa-miR-34a-5p, hsa-miR-375-3p, hsa-miR-484, hsa-miR-548b-3p, hsa-miR-615-3p, hsa-miR-652-3p, hsa-miR-769-5p, hsa-miR-92a-3p
